Tonsil-L2-MBC-like Proli3
Homo sapiens, Enrichr library Azimuth 2023

Set type: marker genes of a cell type
Resource: https://azimuth.hubmapconsortium.org/

Genes (9):
- TNFRSF8 (TNF receptor superfamily member 8)
- RCC1 (regulator of chromosome condensation 1)
- PGD (phosphogluconate dehydrogenase)
- MRTO4 (MRT4 homolog, ribosome maturation factor)
- SRM (spermidine synthase)
- EBNA1BP2 (EBNA1 binding protein 2)
- CENPS (centromere protein S)
- CTPS1 (CTP synthase 1)
- CLSPN (claspin)
